Set: Patellar aplasia
Species: Homo sapiens
Database: Enrichr library DisGeNET
Set type: genes associated with a disease
Resource: https://www.disgenet.org

Genes (15):
ORC4, RBM8A, SHOX, GMNN, LMX1B, CHRNG, LMBR1, CDT1, KAT6B, CDC45, WNT7A, TBX4, ORC6, ORC1, CDC6
